Organism: Saccharomyces cerevisiae S288C
Source: Gene Ontology annotations
Aspect: cellular component
Evidence codes: IBA biological aspect of ancestor; IDA direct assay; IEA electronic annotation; IPI physical interaction

Genes annotated directly (10):
- TRS130 (transport protein particle complex II subunit TRS130): part of, IDA PMID:11239471; IPI PMID:20972447; IEA; IBA
- BET5 (TRAPP subunit BET5): part of, IDA PMID:11239471; IPI PMID:20972447; IBA
- BET3 (TRAPP complex core subunit BET3): part of, IDA PMID:11239471; IPI PMID:20972447
- TRS33 (Trs33p): part of, IDA PMID:11239471; IPI PMID:20972447
- TRS120 (TRAPPII-specific subunit TRS120): part of, IDA PMID:11239471; IPI PMID:20972447; IBA
- TRS31 (TRAPP subunit TRS31): part of, IDA PMID:11239471; IPI PMID:20972447; IBA
- TRS65 (Trs65p): part of, IDA PMID:11239471; IPI PMID:20972447; IEA; IBA
- TCA17 (Tca17p): part of, IPI PMID:20972447; IDA PMID:21453443; IBA
- TRS20 (TRAPP subunit TRS20): part of, IDA PMID:11239471; IPI PMID:20972447; IBA
- TRS23 (TRAPP subunit TRS23): part of, IDA PMID:11239471; IPI PMID:20972447

GO term: TRAPPII protein complex
A complex that mediates intra-Golgi traffic, Golgi exit, endosome-to-Golgi traffic, and the trafficking of autophagy proteins from Golgi to the phagophore assembly site. Binds to a component of the COPI coat. In yeast it includes the following subunits: Bet3 (as homodimer), Bet5, Tca17, Trs20, Trs23, Trs31, Trs33, Trs65, Trs120, Trs130. The whole complex is thought to dimerize with itself.
Identifier: GO:1990071
Parent terms: is a TRAPP complex; part of endosome; part of Golgi apparatus
